Organism: Xenopus tropicalis
Source: Gene Ontology annotations
Aspect: biological process
Evidence codes: IBA biological aspect of ancestor

Genes annotated directly (1):
- lox (lysyl oxidase): involved in, IBA

GO term: platelet-derived growth factor receptor-beta signaling pathway
The series of molecular signals initiated by the binding of a ligand to a beta-type platelet-derived growth factor receptor (PDGFbeta) on the surface of a signal-receiving cell, and ending with the regulation of a downstream cellular process, e.g. transcription.
Identifier: GO:0035791
Synonyms: betaPDGF receptor signaling pathway; PDGF receptor-beta signaling pathway; PDGFR-beta signaling pathway; platelet-derived growth factor receptor-beta signalling pathway
Parent terms: is a platelet-derived growth factor receptor signaling pathway
